Swollen lip
Homo sapiens, Human Phenotype Ontology gene annotations

Enlargement of the lip typically due to fluid buildup or inflammation.

Identifier: HP:0031244
Synonyms: Edematous lip; Lip swelling; Swelling of the lip
Parent terms: is a Abnormal lip morphology

Genes with this phenotype in their diseases (7):
- XPNPEP2 (X-prolyl aminopeptidase 2): Renin-angiotensin-aldosterone system-blocker-induced angioedema (ORPHA:100057, frequent)
- KNG1 (kininogen 1): angioedema, hereditary, 6 (OMIM:619363, 5/6)
- HS3ST6 (heparan sulfate-glucosamine 3-sulfotransferase 6): angioedema, hereditary, 8 (OMIM:619367)
- ANGPT1 (angiopoietin 1): angioedema, hereditary, 5 (OMIM:619361)
- PHGDH (phosphoglycerate dehydrogenase): Neu-Laxova syndrome 1 (OMIM:256520, 1/3)
- MYOF (myoferlin): angioedema, hereditary, 7 (OMIM:619366, 3/3)
- PLG (plasminogen): angioedema, hereditary, 4 (OMIM:619360)
